# neutrophil-mediated killing of gram-positive bacterium

Organism: Mus musculus
Source: Gene Ontology annotations
Aspect: biological process
Evidence codes: IMP mutant phenotype

The directed killing of a gram-positive bacterium by a neutrophil.

Genes annotated directly (3):
- Ctsg (cathepsin G): acts upstream of or within, IMP PMID:11907569
- Ncf1 (neutrophil cytosolic factor 1): acts upstream of or within, IMP PMID:11907569
- Nlrp6 (NLR family, pyrin domain containing 6): acts upstream of or within, IMP (occurs in lung) PMID:30248149

Identifier: GO:0070946
Synonyms: neutrophil mediated killing of gram-positive bacterium
Parent terms: is a neutrophil-mediated killing of bacterium; part of defense response to Gram-positive bacterium
